DESMOSTEROL
Homo sapiens, DSigDB

Evidence: ChEMBL activity

Targets (2):
- NR1H3 (nuclear receptor subfamily 1 group H member 3)
- NR1H2 (nuclear receptor subfamily 1 group H member 2)
